Organism: Gallus gallus
Source: Gene Ontology annotations
Aspect: biological process
Evidence codes: IEA electronic annotation; ISS sequence or structural similarity

Genes annotated directly (2):
- WNT7B (Wnt family member 7B): involved in, IEA
- LHX1 (LIM homeobox 1): involved in, ISS

Further genes annotated to more specific terms (1):
SIX3

GO term: forebrain regionalization
The regionalization process resulting in the creation of areas within the forebrain that will direct the behavior of cell migration in differentiation as the forebrain develops.
Identifier: GO:0021871
Parent terms: is a regionalization; part of forebrain development
Child terms with annotated genes: forebrain dorsal/ventral pattern formation (1); telencephalon regionalization (1)
